Organism: Homo sapiens
Source: GTRD 20.06 (part 6 of 7)
Method: at least one ChIP-seq meta-cluster of the factor in the promoter, -1000 to +100 bp from the transcription start site

Bound genes, continued:
ATP8B3, RGMB-AS1, AC073842.2, AL590867.1, GZMM, ERMN, GSTM4, MIR5087, RN7SL812P, TCP11L1, EVI5L, LOC105379327, WDR48, BCL2L11, HPGD, TSR2, NHERF1, DDX11L2, RILPL1, GPR35, GEMIN8, ZNF776, PLAC1, SLC67A2, ZNF346,
CNOT6, MRPL20, NHLRC1, LINC02691, DUSP18, AF111167.1, ENSG00000273270, GPR155, XPO4, ARPC2, ATAD2B, C12orf75, AC074050.2, ELN, KIF15, YIF1A, ANKRD20A11P, COPZ1, LTBP1, TLK1, VANGL1, SNHG29, TSN, SH2D1A, PARP3,
TCHP, RAD21, HSPH1, ENSG00000280530, UBE2R2, NOP14, GRK4, LSM5, TBX3, KIF26B, ENSG00000185168, ENSG00000206120, SYT9, MAT2A, UPF1, THBS3-AS1, SLC46A1, EMP3, GINS2, DEPDC1B, KCTD18, HNRNPUL2-BSCL2, ZMYM2, TP53INP1, PLEKHM2,
EP300-AS1, NADK, RGL1, MED25, DYNLT2B, AMDHD1, ZNF818P, ARHGEF39, ZNF22-AS1, LUZP4, VAMP3, LRPAP1, AL050403.2, KATNAL1, TJP2, ARF4, CXCL10, ENSG00000232202, UBE2D4, COX11, DDX56, XKR5, FKBP15, ENSG00000272894, ENSG00000261215,
NDUFV2, NFKBIE, NUTM1, INPP4A, NR0B1, ENSG00000281566, ZNF652-AS1, VGF, ENSG00000269403, RPL7AP37, SGO2, PINLYP, AC073517.1, PDE4D, PPP1R12C, AK6, FBXW11, HPS3, SOCS1, CLEC2L, TIMCC, ENSG00000254699, SLC25A12, CORO1B, AC012414.5,
ZCWPW2, LOC124904048, TYSND1, MRPL11, ENSG00000249679, NOC2LP1, MIR145, OPN3, SCN8A, CARD8-AS1, ENSG00000279036, HIF1AN, AP5S1, STEAP3, TMEM185A, ZFP3-DT, SCAMP1-AS1, ENSG00000276685, TTC39A, ABAT, ZNF594, ENSG00000257488, DENND1A, VGLL2, ENSG00000249240,
ST3GAL1, RPL26L1, RSU1, AC135178.4, PPP3CB-AS1, TIMM8B, HMX3, CELSR3, TMEM176A, B4GALNT2, RTKN, ILF3, ENSG00000215447, H2AC9P, SPEF1, SPRED3, TNFRSF8, TTBK1, CAPN1-AS1, UGCG, AURKC, UQCRB-AS1, ENSG00000235945, CD99L2, LINC00960,
LINC01956, KIF13B, RN7SL525P, TMEM74, TUSC1, AC007448.3, PRELID3A, WDR11, HSPA1B, PDZD9, NDFIP2, AOC1, MTERF2, ZNF594-DT, EXOC3L4, RPL13, MFSD6L, CLCNKB, RNF10, ATP5MC3, PSPC1, MTNR1A, FEV, FTH1P29, LOC124900372,
ZNF142, RN7SL832P, METTL2A, MIR212, CDK11B, FKBP9, TCP1, ZNF202, H2AC1, LY75, ACTR10, TCEA1, STUM, PNPLA1, H2BC10, MRE11, CEP164, ULK3, ENSG00000279711, TBC1D14, LOC102724023, MARK1, AFF2, ENSG00000273154, INTS14,
DRD4, IFT27, ASB13, UBXN11, RFC1, ENSG00000225675, ENSG00000274874, DOK4, RMND5A, ENSG00000281937, ENSG00000248118, LINC02356, AL596094.1, HNRNPR, ENSG00000259251, PRKAR2B, AC009093.4, TTC12, MPP1, ZNF136, GTF2F2, NSMCE3, ENSG00000272869, SYCE1L, DHRS7,
CCDC66, AC134772.1, TMEM263-DT, RMDN1, ZNF593, ENSG00000246889, HR, ENSG00000214559, PIK3R2, ENSG00000279744, ENSG00000064489, ORMDL1, DPH2, COL6A2, NDRG2, RBM28, AKR1D1, LINC02532, MSL3, CMPK2, EPC1, NINJ2, LOC105372430, C19orf81, PRDX1,
MTHFD2P1, INPP5D, F11R, LINC01431, PTCD2, PDCL3, SLC2A8, AC254633.1, SNX27, FOXO1B, LONP1, SNORD59A, TMEM214, CXXC5, ENSG00000268222, PCSK4, FAM91A1, RAB32, KRTDAP, ARIH2, H1-10, ENSG00000242162, ARPP21, UMAD1, ZNF652,
ENSG00000226659, RPL7L1, ENSG00000224040, ENSG00000230955, PHTF1, AP005329.3, ENSG00000233313, EVL, POLRMT, MCUR1, RNA5SP89, SUGCT, ENSG00000268267, SWI5, INTS6L, ENSG00000233099, TRAPPC3, FXYD2, ANKRD36BP2, ARL10, LOC101927609, KRI1, ENSG00000224987, ZNF571, ZCCHC9,
RACK1, DPAGT1, EPRS1, RTBDN, GMFB, APCDD1L-DT, SNORA24, POLR1HASP, SLC71A1, GCDH, PRKCZ-AS1, LARGE1-AS1, SUPT4H1, RASGRP1, RNF185, CLCC1, CPPED1, ACTG1, RNU5B-1, SYNE4, ENSG00000248215, ACVR2A, HERC5, HSP90B1, AC114803.1,
MIR3163, HERC2P2, ENSG00000236008, ENSG00000254333, TMEM161A, AC018926.2, GABPB1, GRM8, KCTD21-AS1, DHPS, RINL, IL6ST, LTA4H, LAS1L, NEK5, ENSG00000254706, PPP1R16A, URM1, TPP1, RNF126, ITGB1-DT, PUDP, LINC02403, ENSG00000256950, SSTR5-AS1,
CDC16, MIR6508, PHF5A, RBM5, LRBA, ACY1, SNRNP48, DKK1, IL15RA, SAXO4, ENSG00000231294, RGS11, UNK, CNTROB, GNB5, ARHGAP29-AS1, FHIT, FOXB1, PITX1, MBNL3, CA11, AC005520.5, ENSG00000224321, EFNA2, SDC2,
ENSG00000269859, INTS6-AS1, L3MBTL1, DDX27, ENSG00000233797, NECTIN3, AHCYL2, TRIM32, TERF1, NSL1, TDRD5, MRPL17, AC139530.1, ENO1-AS1, FNDC3A, LMOD1, UBASH3A, GPATCH2, ENSG00000267598, NELFE, ATL1, ROCK1P1, TEF, MIR5691, LIMK2,
TMTC1, TSPYL2, CALN1, GALK2, SEPTIN7P2, BAG3, ISL1, ENSG00000188002, LYSMD4, ENSG00000236957, GLP1R, LRR1, ODAD3, ZNF358, RPL28, TOMM20L, DVL1, GRPEL1, C1orf159, DYNC1LI2, MYL4, ENSG00000279283, ENSG00000224579, AC127002.2, SLX4,
LIG4, BAK1, YIPF2, CPA1, AC079610.1, PPP1R13B-DT, ENSG00000279673, ENSG00000256248, F2RL1, ENSG00000279322, MIR124-1HG, SDK2, PIGZ, CHMP4C, AL021878.2, DDIT3, TFRC, NPHS1, SEC14L1, CCNG2, ZNF8-DT, CPTP, GRAMD4, YWHAH, CNPY4,
ANGEL2, ALG12, ENSG00000205971, RPS3A, NDUFAF1, MPND, UBAP1, ATL3, MATCAP2, SOX14, ENSG00000261202, GGA2, MRPL43, DLL3, ITPK1, FRS3, GATA6-AS1, POLR2M, HBEGF, SFT2D2, PCNX4, CAND2, VAV2, BRSK2, GAR1,
ENSG00000228293, ELP2, CDC42SE2, MFN1, AL356108.1, TMEM209, ENSG00000252211, EML2-AS1, C11orf96, FADS3, LINC01215, CDKL2, TRBJ2-6, LINC00685, ENSG00000280671, AP001625.2, FADD, LOC124902280, GTF2A1, CD47, ENSG00000280129, ENSG00000226944, DUSP19, DGKZ, NOX5,
HOXB9, RPRD1B, HSPBP1, ENSG00000254678, CHST8, C9, EOMES, BRAP, EPAS1, NAT10, AURKA, TTLL13, CLDN7, AL031848.2, PI4K2A, HNMT, C1orf167, DNAJC2, ENG, SF3A3, TWSG1-DT, PTH1R, IL4I1, LINC01298, ENSG00000258072,
TNNC1, HMG20A, ZFR, FASTKD3, PPP1R42, AC012485.1, SDCCAG8, PPM1E, CCDC59, FGFR3, ERVH48-1, VAX1, IRF4, BOC, ARRDC1-AS1, CROCCP3, NAA80, LIPE, LINC02733, TMEM164, LOC105370532, POLE2, LINC01134, AL031432.3, ENSG00000267858,
MED1, GDPD1, DOP1B, ABCB7, PRTFDC1, CEP57, RIOK1, ENSG00000264668, ENSG00000257252, VPS26C, ACSF3, LDHAL6A, AP001267.2, ENSG00000234629, COA8, PIGBOS1, RUFY1, SCN4B, AC005523.1, THAP9, AC024361.3, KCTD17, ZBED3-AS1, USP19, KLK10,
NLRP1, RPL35A, LHB, ZPBP2, MRPL41, SYCP2, BEX2, TRIP4, RALA, CCNY, FTHL18P, UQCC1, NDUFA12, NT5M, RDX, CDKL3, ENSG00000268163, ENSG00000205464, CD2BP2, SELENOF, TMEM229A, PPP1R13L, AKAP8L, IQGAP2, ENSG00000260093,
RFC3, APOLD1, FAM227B, ZNF354B, RBM23, CFAP20, ZNF579, ZGLP1, PTGIS, PTGER4, ENSG00000243024, ESYT2, ENSG00000230310, OBSCN, ENSG00000270330, COA4, FBXO2, EXD2, PTPN1, SCRIB, ATXN7L3B, HADH, PLPPR2, SPDL1, ENSG00000226425,
RMND5B, BLM, ENSG00000256073, MYMK, TSGA10, ENSG00000262879, H2AZ1, SSPOP, SIGMAR1, TOM1, FKBP14, ZNF767P, FLII, RNVU1-19, EXOC5, RNF215, UPP2, PPP4R1, ZNF865, ACBD3, FDXACB1, CNOT6L, ROM1, PRSS21, C2CD5,
LINC00659, LINC02863, HSD17B8, ATXN7L3, TLN1, AHSA1, KCNT1, PLXDC1, AC098828.2, NRG3, UBAC2, ENSG00000228283, TADA3, PUF60, VPS52, LRRC41, GOT1-DT, KLHL26, PITPNM1, EVI2A, HECW1, HAMP, SPATA1, AC233992.3, LRRC20,
SLC12A8, LOC105369736, GFOD2, TICRR, ENSG00000198106, NUP37, POLR3A, LOC124902727, METTL5, LRP5, CACNA1G, CYB5D1, ENSG00000263809, ST8SIA6, ENSG00000237004, ENSG00000270332, AC096536.2, PLIN5, NLRP6, TNFRSF10B, ENSG00000272205, WDR74, ENSG00000249888, ENSG00000176882, EPB41L4A,
SH3BGR, NRSN2-AS1, PWWP2B, TJP3, RGS5, TTC4, ECI1, TSPAN7, RABL3, AC100791.2, CLCN6, LINC00870, CD53, CAPN5, EBNA1BP2, POLQ, STAM-DT, ENSG00000272967, ENSG00000257476, TMEM161B, ADARB1, DKK3, IRF2BPL, CAPN15, ZSCAN26,
PDE5A, LINC02981, MAEL, TMEM260, BET1L, ENSG00000250349, ENSG00000244009, HNRNPUL2, SYTL2, SH2D5, CAV2-DT, GAPDH, AL023803.3, ALOX5, TRMT13, ZNF232-AS1, CPLX1, PAK3, SACM1L, RNU1-5P, CAPZA2, RPL13A, PHF14, FAM187A, AP1G1,
NDUFS5, EXO1, PRDM16-DT, ACAT2, CDKL5, SPHK2, TRIP12, HEIH, GLOD4, FOXK2, MAMSTR, NDUFA3, SH2D1B, ENSG00000272277, ENSG00000263370, NAPB, NT5DC3, TMEM41A, PLEKHA2, SULT1A2, EXOC8, ENSG00000230337, DDX17, COX17, MAP3K6,
CCHCR1, XPO6, ZNFX1, GTF2IRD2, RDH10, USPL1, KLC3, ZNF646, MAK16, AC127496.6, NOM1, ATP6V1G2-DDX39B, SCCPDH, SMG9, ABO, ERCC6L, IKBKG, STAT2, SVBP, ENSG00000177822, ATP2A3, ENSG00000231808, ABHD14B, ENSG00000243347, CERS2,
AC122719.2, ZNF695, EIF2AK1, RP2, AC108002.1, KLHL22, NT5DC2, NR2F2-AS1, SDHD, CSGALNACT2-DT, PSD3, FHAD1, SPOCD1, TOX-DT, AC107373.2, ELOVL4, AC099786.3, ENSG00000213189, TRMT11, KBTBD6, E2F5, RABEP1, CBL, DMRT1, FAM222A,
ENSG00000224334, FRMD3, MTG1, TEX261, IP6K2, CEP76, PLA2G6, MAFF, IQSEC1, DPM2, SYNCRIP, FER, MIR210, AC008738.1, FBXO25, PEBP4, CEP295, KLHL6, OIP5-AS1, CD55, CMTM3, STX8, AGO2, ENSG00000280266, ZNF226,
ADCY3, MDK, OGFR-AS1, TZMP1, CNMD, POLR2J, AC011498.1, SMIM10L2A, DCTD, AC142472.1, BRD2, DGKH, ELP5, UBE2Q2P7, ZNF627, ENSG00000176124, SCNN1A, POLD1, MIR933, REL-DT, RNASEH1P2, RPS21, LINC01132, LOC124902568, PACSIN3,
SYN1, TNFSF14, RIOK3, CD8A, PAGE4, CTNNB1, RNU6-951P, NOXO1, DHRS3, KIN, ENSG00000158169, SORBS2-AS1, ENSG00000270604, NDUFB3, SLC27A4, ZFP36L2, ZNF420, BEAN1-AS1, VPS39, GDPD5, FAM43A, AL356859.1, STEAP2-AS1, KRTAP5-14P, ADISSP,
KDELR2, LINC00886, ZNF295-AS1, SYT17, ENSG00000261832, EEF2, SLC12A2-DT, EGR1, TBX4, HSPA12A, FYTTD1, KPTN, LAMTOR3, CALM3, KCNK5, MEF2C-AS2, COIL, NCKAP1L, ENSG00000283299, CCDC124, ART5, WIPF1-AS1, IQCN, PRAF2, ENSG00000259560,
YTHDF3, ERC2, NCKAP1, C10orf88, CYTH3, ZNF714, TMBIM1, TBC1D5, IQCC, ENSG00000277782, CAP1P2, SLC38A2-AS1, ENSG00000264920, LAMTOR1, TRIM65, SPAG6, C10orf143, NOL10, TMED5, COQ7-DT, LINC01168, ENSG00000226553, RGS16, RPL29, FHL2,
NDUFB5, AL449423.1, LINC03021, KITLG, KLHDC8A, TSC2, AC027682.6, TTYH1, PDLIM7, HMGN5, ZNF888, RHOQ, ONECUT1, ENSG00000282995, COQ4, BSG, AC090912.1, KAT7, YIPF4, HADHB, POLR1G, STK35, PSMD3, ARFGEF2, SNRNP70,
ATP2A2, MTHFD1, SF1, ZNF876P, ZBTB38, PHTF2, IGSF9, TRIQK, ENSG00000274605, BYSL, LUZP4P1, AC106820.4, TPCN2, MIB2, MAU2, TXN2, AKNAD1, SP100, SCAMP5, ENSG00000268790, MDGA1, LZTS3, ZBED1, ARID3B, CSTPP1,
CRIP1, ARHGEF11, ENSG00000226510, KANK1, THAP1, LINC00327, TERB1, LYSMD2, SLC6A12, TMEM143, AC044849.1, PPM1K, TMA7, ZNF195, JAK1, FAS, STIM2-AS1, PLCXD3, NETO2, AP1AR, PIN1, EPHX1, POP7, ATRAID, NUP210,
CLDND1, TCTN2, RBM14-RBM4, AL669970.2, AC053503.5, ENSG00000237775, ZNF114, CD83, ZBTB32, XDH, PPM1L, ENSG00000270775, CYRIB, TPI1, APOL4, ENSG00000283245, DPH3, MLLT1, WDFY3-AS2, SH3KBP1, AC106820.3, RNF43, AP1G2, ENSG00000236380, ITM2C,
DLGAP3, CLPTM1, TMEM18, ATXN8OS, CCRL2, ISM1, WWC2-AS2, TTLL12, SH3RF2, ELOF1, LRWD1, MIR5189, AC005912.2, GABRA2, NAA20, MALAT1, FABP6, NIFKP2, CLEC1A, SQLE, SRP14, ENSG00000251537, RPL17P41, BOLA1, MTMR2,
FIGNL1, ZNF605, ENSG00000279446, SAMTOR, DNAJB14, TMEM129, CSF1R, KCTD12, PLSCR3, ENSG00000152926, EEIG1, P4HTM, AL449266.1, BIVM, SUN1, ETFBKMT, PTK6, GSDMA, ENSG00000244036, ENSG00000260352, ENSG00000242136, RBFOX2, SLC29A3, ENSG00000257808, ZNF225,
MROH5, FMR1-AS1, SLC4A3, BCL7A, HEG1, CHRD, ZSCAN29, LSM12, KIAA0040, LAPTM4B, CSAG1, AL606491.1, LINC03020, GTSE1, RPP38, CATSPER2P1, PLCD1, TMEM106B, ENSG00000253669, LINC02688, RHBDF2, KMT5C, RTN1, CDC42BPA, ATP5F1B,
ADORA2A-AS1, NBPF3, MEGF9, TPST2, SYT9-AS1, TPM4, SEC22B, TMEM98, TAF2, NFKB1, MAPK8IP1, DOK5, BAZ2B, MXRA8, SNX30-DT, VPS28, LOC101928782, LINC02739, CARMIL2, CPT1A, GLYR1, PDF, RNF31, HECTD2, WDR87BP,
RNF139-DT, HIPK2, AC073050.1, YY1, MTRFR, MAP2K5, DDX54, TRMT1, TRAPPC2B, TLCD1, CMAS, DNAJB4, AC026202.2, ELOVL2, RABGAP1, MRGPRF-AS1, ASB16-AS1, ATP6V1E1, MIR3124, TENT5A, AP001267.1, MIR4458HG, ECSIT, ENSG00000225742, FGFR3P2,
ENSG00000225880, PRMT6, KIF1B, DMPK, CENPW, ENSG00000228175, INTS1, ABL1, MED13L, PUS7, VPS33B-DT, IZUMO1, SERINC5, ENSG00000266969, ZNF503-AS1, PLSCR2, CHMP1B, C1RL-AS1, ENSG00000254275, SPNS2, TESK2, IL6ST-DT, RAPGEF2, TIPARP, APC,
ZNF667, HVCN1, CYP2U1-AS1, LINC00467, USP14, FOXN3-AS1, SERTAD3-AS1, SH3BP5, P3H2, AC009133.2, NEIL3, DCBLD1, NIPA1, RNVU1-34, BHMT2, SMARCD2, CYP2J2, GSTM2, COPG2, DNAJC1, C5orf47, STXBP5, HDAC11-AS1, TBC1D23, ENSG00000237716,
TMEM62, SDHAP1, FAM78A, SHISAL2B, LINC01315, ZNF653, HIBCH, SYN2, SIX5, NBPF19, PLA2G12A, ENSG00000234784, SCN4A, OTULIN, RPA1, NTF3, FAM228B, PARD6A, ENSG00000259738, PAPSS2, SNORA48, CAPN7, DNAJC28, LINC02009, AC012065.1,
ARK2N, SNRPB2, POLR2J2-UPK3BL1, COPS5, ENSG00000267228, OSMR, ALDH2, AMZ2, RNU5F-1, IPO11, CNGA1, YAE1-DT, RUNDC1, AP001412.1, ZNF830, SPTLC1, PLEKHF1, EHBP1L1, AC007029.1, ENSG00000248491, CDC42SE1, CHMP3, ASAP1, FNBP4, ZNF337-AS1,
H2BC8, MAPK6-DT, AL160291.1, ENSG00000212127, OSBPL10, TOX3, RRS1-DT, SKOR1, RPAP3, MPHOSPH10P1, TNFRSF12A, GLB1L, ENSG00000264148, ENSG00000260806, SULT4A1, CARMIL3, FN3K, SYTL4, DNAJB11, INO80, MRPL55, P2RX6, ENSG00000263020, PLXNB1, NR4A2,
LCN2, DERL1, LOC105369147, TRIM27, SIGIRR, SFXN5, NEAT1, TMEM231, MCFD2, MTDH, CSRNP1, COA6, UACA, PKD1P6, BBIP1, ZNF816, TMEM30A-DT, LRRC8E, ENSG00000271443, TUBA3D, ENSG00000187172, RN7SL181P, NXPH4, CHD7, ATF4,
MAK, ALG1L9P, ENSG00000267166, ENSG00000146521, NADSYN1, GPR3, TNFRSF10A-DT, CLTA, ENSG00000277444, NCLN, RAD9B, MPHOSPH10, ZNF728, PRRG3, CXCL17, B4GALT1-AS1, PIR, PKP3, AL121906.1, SMUG1, AC079447.1, AC044873.1, SLC35G2, RSPH1-DT, MYEOV,
MIR4727, FLJ33534, EFCAB11, ZMYM6, ING3, ENSG00000156273, ENSG00000280262, CNTD1, ENSG00000232054, AC009086.2, C16orf95, FGF19, MARK4, SEMA5B, MTCH1, ABCC5, SERINC1, GATD1, ARHGEF18, TRIM24, TMEM184B, ENSG00000214796, LDAF1, MYBBP1A, MTFMT,
AC126177.3, OTUD6A, TAP1, EFNA4, TBL1XR1, CNTLN, IRAK3, ATP8B2, EOLA1-DT, AP005262.2, RHBDF1, LINC02882, SPSB3, C16orf86, ENSG00000273004, IL18, ENSG00000223935, CFAP57, WDR20, SKIDA1, KCNIP2, CCDC88B, CLUH, MIR3180-4, FBXO44,
ENSG00000280575, AC104187.1, GRIPAP1, ENSG00000261459, DHX37, MCM3AP, IPO4, PIN4, APP, MAHAC, RNVU1-4, LINC02965, ENSG00000260992, GRID1, SRI, CCDC138, OLIG1, GAREM1, KBTBD11-AS1, ENSG00000145979, RN7SL346P, CLK2, SEMA6C, MPC1, AKT1,
CYB5D2, CNDP2, AP3S2, NOD2, NUDT19, AP001062.2, B3GALT9, ELF1, ZNF383, AL117335.1, NPEPPSP1, PRRG1, MED6, WDR43, RPL23, NT5C3A, ATP6V0E1, ARHGEF19, TDRD15, VPS33A, EFCAB6, MRPL3, TRAPPC12, CLTC, RNF19B,
MVK, MST1R, PAXBP1, SEPTIN7P9, TRMT2A, AC010761.6, HSD17B14, TENT2, MTNAP1, ATP6V0A2, AP000474.1, WNT2B, LOC124905951, GTF3C4, ADCY9, AC010336.1, XPNPEP1, CENPO, AC084871.1, CSPG5, CERS5, MEIG1, CPLX2, PRSS38, PITHD1,
SLC68A1, CASKIN1, ZC2HC1C, ECPAS, NIFKP1, FAN1, AC020922.4, ZNF689, MAOB, ENSG00000279423, GSPT2, RAC1, ZNF778, MIR4257, ENSA, AGK, ENSG00000263917, SBSPON, GOLGA6A, MRPS6, ENSG00000260572, RAI14, LCA5, MAFA, OTUD4,
MEX3D, ABHD3, RUFY3, MIR7976, OBSCN-AS1, GNB1-DT, ZNF774, ANKZF1, ZNF771, RAB12, CCDC125, USP35, PCSK6-AS1, LINC01748, ENSG00000236519, TC2N, CASP10, C9orf85, FUZ, NEMF, FZD8, SDF2, AIMP1, ACAD11, TOMM22,
DMRTC2, PRH1-PRR4, WDR87, APPBP2, FANCA, ENSG00000268400, WFDC3, JOSD2, ENSG00000280367, BAMBI, ENSG00000259059, SNORD104, USP32, GHITM, DMTN, IL4, ANKRD13A, PRR11, TUT4, MCM2, BNIP2, RASGRP3, AC119677.1, ZFAND4, FABP5P3,
LIPT2, HELLS, RBM14, ITK, EHD4, ENSG00000275038, ADGRA3P1, PTRHD1, MMUT, RGCC, BRK1, ADGRL1-AS1, NOTCH1, ENSG00000230641, KIAA0825, CD300LB, PPIL3, CHMP4A, VLDLR-AS1, RPAP1, ENSG00000259700, CYP2W1, AL365356.3, SEPSECS, ALDH3A1,
SKAP2, BUD13-DT, FDXR, BLOC1S6, KPNA6, C17orf114, AC126773.6, ENSG00000272921, SCYL2P1, ELP6, LRRC58, EPHA6, GINS4, ENSG00000276958, FUT1, COPS7A, TPM2, ZNF165, MICU2, DSCR8, PIGA, ZNF180, TACC2, ELAVL2, OGDHL,
STAM2, UTP20, TTLL7, C1orf74, ENSG00000235151, U47924.2, TUBGCP4, ENSG00000277112, AC078802.1, TNFSF10, HSDL1, AARSD1, CR559946.1, ZNF721, RAB11A, GREB1, AC087664.1, ENSG00000260874, AC024651.2, TUBB1, VAV1, CCDC51, TMEM145, SLC25A43, SGO1,
LDLR, TSPAN10, NUP85, MIR373, LINC01465, ZNF264, DXO, ZNF473-AS1, AC138207.4, ENSG00000163602, HBS1L, FAM222B, POM121, TRAV18, LINC00491, C8orf88, TTLL6, INCENP, CHL1, DRD1, MAPK14, ENSG00000250770, ENSG00000264431, CHKB-CPT1B, ZFP28-DT,
MAPDA, DDX53, RUSF1, GUCD1, FAM193A, NEBL, DUSP6, SYK, RAPH1, INIP, ANKRA2, LOC124904613, GNA12, CPEB3, DGKA, CNOT8, LRRC36, GID4, NICN1, RNFT1, PRKCZ, BTNL9, TREX1, LUZP1, SIVA1,
HSPE1-MOB4, SLC44A4, ENSG00000244560, MIR3913-1, LINC01359, CYP26B1, KRTAP2-4, AL136309.4, ZKSCAN7, EYA4, PLAUR, LRRK2, CKAP2, UBXN7, SLC1A4, TSSK6, UBE3D, RGS9BP, DCTN5, TBXA2R, ENSG00000276302, AC004233.3, AADAT, MBLAC2, PIAS2,
C3orf38, DOCK1, SAP30, BRMS1L, ENSG00000267452, TIA1, ADPRH, TMEM184A, ENSG00000230084, ENSG00000259349, TMED2, MRNIP-DT, AC116021.1, MINDY3, SPATA6L, GRHPR, ALG1L5P, TBX18, AMDHD2, POPDC2, GABARAP, RECQL, USP36, LINC01305, COPS6,
SCGB1A1, CHCHD4, FAM86B1, CHD8, PLEKHA8P1, KDM7A-DT, IGF2, CTNNBIP1, METAP1D, ANO7, ZNF773, IL18R1, PDLIM5, RPS10-NUDT3, PTPRD, COMP, SUSD6, TSACC, ENSG00000261259, SHB, ORMDL3, KIAA1328, EDEM3, PRR5L, AKAP5,
APOBEC3B, RPS6KB2, P3H4, DDX52, TOR1AIP2, ARRDC3-AS1, DZANK1, TCF25, BCOR, GNG12, NSA2, RPP30, ZNF81, MLEC, YY1AP1, ENSG00000224808, TPST1, MAP1S, NOC2L, STAT5B, SYNE1, USP4, ZNF14, SPHKAP, SMYD5,
ATAD3B, AP003555.2, KCNJ2, CTBP2, PLXNA4, SNAP25, AC099684.3, AGK-DT, LINC01730, IFNGR1, AGO3, RNFT1-DT, FEM1C, EPB41L2, GCNT1, PHF8, FGF9, ENSG00000269533, TEKT2, AC015631.1, SBDS, AC245014.3, LHX6, AC005696.1, PTPN23,
CISTR, AC064807.3, VEPH1, LOC105376944, ENSG00000266959, RAG1, FMNL2, FBH1, TMPOP2, RFXAP, AQP3, CRAT, SLC43A2, SNRPC, CCDC42, H2BC4, R3HCC1L, XRN2, ENSG00000260641, TUB, NOL9, LHX2, FAAH, ZNF33B, AHR,
LRRC37A3, ENSG00000232599, PFKP-DT, GALNT12, SRSF2, IBA57, DYNLRB2, DOK7, AP002856.3, ENSG00000234800, SMPD4, TUT1, AL355994.3, SNTG1, CDK2AP1, LOC100507053, SEC63, STRIP1, SEMA6A, USP45, ZBTB14, PER1, MPC1L, ZNF732, SNTG2-AS1,
GPR17, EPS15, PHF20, MIGA1, INTS5, SPACA5, BBLN, ENSG00000262560, KIF26A, ENSG00000267036, ENSG00000228323, MIR1258, ENSG00000258285, TSKU, BACH2, SLC7A8, FERMT2, ENSG00000267409, SMU1, BTG3, TRPC4, EXOC4, CACNA2D2, HMOX2, GOLGA2P5,
CKLF, B4GALT1, ENSG00000213297, CARNS1, KLHL21, B3GNT8, NEURL3, BMP2K-DT, LMNTD2-AS1, ENSG00000258256, ENSG00000224418, AC005840.2, MAT2B, SOX8, SDC1, RCE1, MADD, MARCHF9, TMEM42, MGRN1, DNPEP, POLR3D, ENSG00000232504, CFAP184, HIGD1A,
MIR326, TMEM200C, GSTO2, ZKSCAN4, ZNF674, AC078909.1, C8orf44, MEMO1P4, POLI, POLD3, AC092119.3, SNORD118, TMEM121B, ENSG00000224732, SCYL1, NR1I2, TPH2, ENSG00000257718, PLEKHG2, THEMIS2, POLR2E, PGBD2, RAB10, IL5RA, AC009812.1,
TFPT, U2AF2, NXN, PHC2, ENSG00000242411, ENSG00000273734, YLPM1, OSER1-DT, CNIH1, IFI27L1, KIF21A, LOC100129344, VPS13C, BRCA1, AGBL2, ENSG00000266933, RIPOR1, ENSG00000226005, CZIB-DT, SS18L2, SETBP1, CARS1, PIGL, SNF8, H2BC21,
TMEM51, NCOR1, FGD2, ENSG00000185960, AP1B1, RNF111, CCDC28A-AS1, AL138995.1, KLHL28, LINC01353, GFI1B, NALF1, BRME1, KLF14, NEK2-DT, ENSG00000255966, MUL1, IDH1, ARHGAP19-SLIT1, SLITRK4, KANSL1, GALNT1, ENSG00000218502, KIF18A, SRSF6,
SIX4, ZNRF1, FAM50A, SOWAHC, SULT1A1, ENSG00000263884, ENSG00000255992, USP15, AL161785.3, NOAZFP, IFT140, LINC02166, PDE7A, LINC01972, ENSG00000215154, CHCHD2, FGF22, FNBP1L, ENSG00000279930, MMACHC, VPS18, DNMT3B, AC092807.3, POGLUT3, ZNF740,
ENSG00000169093, ENSG00000282024, AP003419.3, VKORC1L1, SLC12A7, CHST14, PDGFB, DTWD2, ENSG00000188365, GARRE1, EYA2, SLC39A14, SLC31A1, AC008667.4, AL121985.1, ENSG00000258384, ENSG00000213355, RSPO4, ETV5, ZNF561-AS1, SPINK2, KLC2, COL1A2, ZCCHC24, ENSG00000270982,
JAK3, ENSG00000269514, DCAF12, MAPK10, BCAS2, ENSG00000111671, PC, NDUFA9, ALDH18A1, ZBTB11-AS1, ENSG00000220986, SLC1A2-AS2, CNTN5, CMTM4, PCDHB3, DYNC1LI1, HES4, ENSG00000268173, TRIM46, SNORA50D, ANKRD46, AL117332.1, NLRC5, RRN3P1, ENSG00000271361,
DOCK7-DT, ENSG00000270754, TMEM131, LOC105370103, AC008763.1, MIR3689E, UBL7-DT, RNU5A-1, TRAPPC9, CUEDC1, CYP2F1, TLR1, LEO1, NAA11, CCDC85C, DPP10, MAN1A1, COA6-AS1, ENSG00000279886, SPAST, BCR, LOC100996660, ISOC1, PPP1R3E, AC027644.3,
PHYH, PARVA, hsa-mir-423, SLC66A3, KCNK2, SMG1P1, AL139412.1, DCP2, CADPS2, ADTRP, NANP, RAP2B, CIP2A, LINC01818, TMCC3, DCAF16, RND2, ZNF432, NRG1, LINC00917, SAMD13, TGFBR1, MTUS2, EIF2AK4, MTHFD1L,
NDUFA8, RPL36AP48, MTA1, DLGAP4-AS1, LIN7C, IFNLR1, MYO1C, TANK, PPM1J, KIAA0753, CDCA3, POLR2C, AL136982.7, PLLP, PDRG1, ENSG00000223745, MMP25, SF3B3, PLCG1, RRP7A, GNAL, KANK3, ENSG00000223734, EPS8L2, IDS,
DAPP1, NFYB, ENSG00000256407, PDK1, FPR1, AL590705.1, H3C4, PDZD7, LINC01569, LOC124903931, AFG1L, PPAN, DUSP28, MAFK, RELL2, P2RY1, ENSG00000228340, ENSG00000271099, EFEMP1, ESF1, NEO1, AD000671.3, GDF1, SLC36A4, ENSG00000224032,
AIDA, CAMKK2, CCDC82, CACNA1B, SATB2, C19orf44, ITCH, TCN2, MRPS22, AL358072.1, ZNF624, LINC02774, ENSG00000274114, GFM1, POLR3F, KIAA1191P2, PDCD6IPP2, MIR3646, SPESP1, ENSG00000279363, NSD2, ENSG00000224358, RNPEPL1, PREX2, PDE2A,
CCDC97, PIK3AP1, TTC1, SIAH2, NDUFAF3, PRDM12, ENSG00000259556, DDHD2, KRT10, SLC16A11, AC006581.1, LOC105374971, HMGN3, DYNC2I1, SELENOS, ENSG00000226756, LGR4-AS1, DNAJA4-DT, FGF8, AP001267.4, CD33, MEN1, CMPK1, ARHGDIG, SPEF2,
FAM86C1P, ENSG00000254610, MIR2113HG, CAMKMT, ALOXE3, G2E3, NPRL3, RPL7A, UAP1, IMP3, CNPPD1, ZNF587, BCL10, TEX2, MRS2, CD22, OTUB1, COMMD9, PPP1CC, CROT, PTPN21, ITPRIPL1, PWP2, ABCA13, PTGES2-DT,
MPP4, POMT2, CBLL1-AS1, AHRR, ENSG00000196605, HSPB9, IDH3A, ASIC1, ZC3H15, ZNF697, KASH5, LINC02140, ENSG00000253480, HEATR3, TTLL11, FBXO34-AS1, HEXD, ENSG00000254929, PRELID1, POMP, ENSG00000220745, NFE2L3, DPH6-DT, CCT2, ZNF559-ZNF177,
ZFP69, TIGD5, AC008060.4, SRRM5, PLD3, C1GALT1C1L, DHRS12, AC009133.4, MYO9A, SLC4A8, KLHL29, SELENBP1, AP2A1, TOE1, SOST, ENSG00000273537, LOC124906209, AC008443.3, PCED1B, ST20-MTHFS, ZNF480, SIRT4, UQCRH, SIRT5, ASXL2,
ENSG00000253569, PPP1R14B-AS1, ENSG00000260526, FLOT2, USP2, AGA, LINC02078, ENSG00000235790, SLC7A6OS, PRDM14, IFT172, MSC, SMARCA5, KLHL13, DENND5B-AS1, H2AC8, RUBCN, HMGN3-AS1, RASA4, UBXN4, HUNK, KCNC4-DT, GHRL, CCNT1, TACR2,
ELOB, RNU5D-1, FEM1A, UPB1, TNFRSF1B, MYBPHL, UTP18, KLRG2, ENSG00000255872, ENSG00000183929, AC079174.1, MTREX, SPAG16, MAJIN, ZNF19, MARCKS, ENSG00000249650, PCBP1-AS1, SPDYA, ENSG00000275613, TPBGL, SPATS2L, MCM10, SMOC2, TGM5,
TTLL3, MRPL53, TRPM7, NME1, LSM7, TCL1B, SLC66A1, LINC02762, ENSG00000204791, DPY19L2P3, LOC124904767, NMI, CFAP36, ENSG00000259363, ENSG00000258653, SRGAP2B, HDAC11, RGS14, FUCA2, HIPK1, CH25H, SNORD48, SOX9, LDHD, ZNF7,
ENSG00000216307, TEX28, SMARCC1, KCND1, GOLM1, POLR3C, IQCK, MICALL2, RASSF1, ATP10D, ENSG00000280440, ZNF614, ST8SIA5, LLGL1, GULP1, ENSG00000259347, TDRD10, C4orf54, SEC24C, GIPC3, EFTUD2, HLX, STAU2, GOLM2, STOM,
PKP4, LRRC37B, MARCHF5, SLC7A11-AS1, SVIP, PCBP1, PTPRO, AC007283.1, ENSG00000234928, SPAG8, AC019257.2, ZNF615, IPO5, GFY, DBN1, UBR4, SMIM12, FAM219B, CCDC191, ZNF75D, LINC02026, KIF4A, NRK, H2AC15, WNK3,
SIPA1L3, CDYL, UPRT, L2HGDH, ZNF837, IL2RA, THUMPD3, UBE2D3P3, LOC101927588, POLL, TIGD3, LANCL3, HSPB1, ISYNA1, AC008280.3, RN7SL68P, SAXO6, RBAK, PIP4P2, ENSG00000234556, SERTAD1, KAZALD1-DT, ENSG00000229407, SNX18, MRPL33,
ENSG00000271119, EMILIN2, ZNF600, PSMD4, UBIAD1, ENSG00000259441, RPL7AP5, MYL12A, ENSG00000176933, ADAM9, FANCG, MAML3, AC073263.2, C22orf39, H2AC10P, INTS13, SMCHD1, ABCD3, GADD45GIP1, STX18, RASSF8-AS1, DHX58, PRPS2, LINC02583, SNRPA1,
LINC01992, RAD52, KCNC3, NCKIPSD, NFKBIL1, JADE3, P3H1, EPIST, NFATC3, ENSG00000258741, TNS2-AS1, ZNF792, MOB3A, SHARPIN, ENSG00000267059, ENSG00000277602, TSC22D1, CFAP221, YIPF5, LOC105371240, SZT2, ENSG00000257065, TMEM128, GGACT, RNF157,
SNORA21, STAR, RPL31, AC090589.2, CNRIP1, RPS7, AC093010.2, ENTREP2, NMU, ARPP19, DIS3L-AS1, TARBP2, PLEKHB1, PABIR1, ULK4, NUDCD3, C1GALT1C1, CCDC87, MOCS2-DT, THSD7B, LINC00485, PEX11B, KDM6A, ENSG00000204055, ABCC12,
SART1, CCDC183, RBL2, ENSG00000254762, ATP5PO, ENSG00000246095, CABP1-DT, CATSPERG, VENTX, ENSG00000259712, LTBR, CACNB3, RUNX3, PIWIL4, CFAP99, MTMR4, SNED1, LOC730668, AP003119.3, ACTN1, UBE2L5, KIFBP, ENSG00000259753, SLC25A4, PPFIBP1,
ENSG00000133961, ENSG00000270024, HIC1, UBR1, SNORD12C, ENSG00000279821, SYCN, PAXIP1-DT, AK9, LOC107986400, UCP3, TMEM161B-DT, ENSG00000248668, MRPL24, ASL, STOX1, GTF3C6, KAT2B, DNAJC3, MIR4492, ENSG00000231441, RNU6ATAC11P, ZNF782, ZNF24, PDCD10,
RPE, SSH2, PROX1, ZNF267, SMBD1P, VWA7, CYBC1, TTYH3, PPP1R26, LINC00858, C14orf93, ZFAS1, TMCO1, PHLDB1, ENSG00000255045, ZNF143-AS1, TMEM47, CFAP91, ENSG00000258924, GPX5, BRD8, WIPI2, ENSG00000255267, TTPA, AFAP1L1,
VARS1, SH2D3A, RIOX1, ENSG00000235021, RBM15-AS1, JAG1, ENSG00000230501, AC051649.1, CCZ1, PDE4A, ZNF106, C12orf76, ENSG00000279940, LINC00240, YWHAE, HNF1A, NBAS, AL109976.1, FAM9A, AC012676.3, LOC105377155, ENSG00000261553, ENSG00000224322, LINC01750, CPAMD8,
EXT1, PAPSS1, STK38, LOC105372321, KRT18P55, ENSG00000226864, SPTSSB, AC010894.3, MDH1, ZNF227, IFT25, CNNM2, LINC02614, AC254629.1, SPTLC2, SMIM13, PRDM16, TALDO1, SLC35D4, RLIM, SCAMP2, ZDHHC15, FHL1, TIAM2, ZFP64

Factor: E2F6 (E2F transcription factor 6)
